Organism: Homo sapiens
Source: Enrichr library Rummagene kinases
Set type: gene sets mined from supplementary tables of open-access papers
Resource: https://rummagene.com/

Genes (28):
- CAMK4 (calcium/calmodulin dependent protein kinase IV)
- CDC42SE1 (CDC42 small effector 1)
- CFLAR (CASP8 and FADD like apoptosis regulator)
- CGAS (cyclic GMP-AMP synthase)
- CSGALNACT2 (chondroitin sulfate N-acetylgalactosaminyltransferase 2)
- DUSP14 (dual specificity phosphatase 14)
- DYSF (dysferlin)
- EMP1 (epithelial membrane protein 1)
- FCHSD2 (FCH and double SH3 domains 2)
- FYN (FYN proto-oncogene, Src family tyrosine kinase)
- GIMAP5 (GTPase, IMAP family member 5)
- LYAR (Ly1 antibody reactive)
- MCMBP (minichromosome maintenance complex binding protein)
- MEDAG (mesenteric estrogen dependent adipogenesis)
- NOLC1 (nucleolar and coiled-body phosphoprotein 1)
- PDK1 (pyruvate dehydrogenase kinase 1)
- PLEKHA2 (pleckstrin homology domain containing A2)
- POLR1E (RNA polymerase I subunit E)
- RAI14 (retinoic acid induced 14)
- RALB (RAS like proto-oncogene B)
- RNF19A (ring finger protein 19A, RBR E3 ubiquitin protein ligase)
- SGK1 (serum/glucocorticoid regulated kinase 1)
- SPRY1 (sprouty RTK signaling antagonist 1)
- TNFRSF10A (TNF receptor superfamily member 10a)
- TNFRSF10B (TNF receptor superfamily member 10b)
- TNFRSF10C (TNF receptor superfamily member 10c)
- TNFRSF10D (TNF receptor superfamily member 10d)
- UBE2J1 (ubiquitin conjugating enzyme E2 J1)

Gene set: PMC10363146-41598 2023 38681 MOESM1 ESM.pdf-322-ABL2 ABL2
Study: PMC10363146
